Mesenchymal cell, External genitalia
Mus musculus, CellMarker 2.0

Cell Ontology: CL:0008019
Papers: Developmental and sexual dimorphic atlas of the prenatal mouse external genitalia at the single-cell level. Proceedings of the National Academy of Sciences of the United States of America 2021 (PMID 34155146)
Tissue: External genitalia
Condition: normal

Marker genes (3):
- Col1a1 (collagen, type I, alpha 1): experiment (PMID 34155146)
- Twist1 (twist basic helix-loop-helix transcription factor 1): experiment (PMID 34155146)
- Wnt5a (WNT family member 5A): experiment (PMID 34155146)
